# chemical resistant

Organism: Caenorhabditis elegans
Source: WormBase phenotype annotations
Further genes annotated only to more specific terms: 586

Animals fail to respond to the concentration of a specific chemical that elicits a response in control animals. Alternatively, animals require increased concentration or longer exposure to this compound to elicit the response compared to control animals.

Genes whose perturbation gives this phenotype (66):
- elpc-1 (Elongator complex protein 1): (allele) WBPaper00035920
- atfs-1 (Stress activated transcription factor atfs-1): (allele) WBPaper00042171
- F45H10.2 (Cytochrome b-c1 complex subunit 8): (RNAi) WBPaper00031194
- cyc-1 (Cytochrome c domain-containing protein): (RNAi) WBPaper00031194
- prdx-2 (Peroxiredoxin prdx-2): (RNAi) WBPaper00032399
- ucr-2.3 (Peptidase M16 N-terminal domain-containing protein): (RNAi) WBPaper00031194
- nfu-1 (NFU1 iron-sulfur cluster scaffold homolog, mitochondrial): (allele) WBPaper00064917
- dat-1 (Sodium-dependent dopamine transporter): (allele) WBPaper00041219
- cyp-14A3 (CYtochrome P450 family): (RNAi) WBPaper00029387
- ndub-3 (NADH dehydrogenase): (RNAi) WBPaper00031194
- asp-7 (Peptidase A1 domain-containing protein): (RNAi) WBPaper00044316
- ent-4 (Equilibrative nucleoside transporter 1): (allele) WBPaper00067042
- sdhb-1 (Succinate dehydrogenase): (RNAi) WBPaper00031194
- 21ur-9104 (ncRNA): (allele) WBPaper00067042
- 21ur-5092 (ncRNA): (allele) WBPaper00067042
- cox-7C (Cytochrome c oxidase polypeptide VIIc): (RNAi) WBPaper00031194
- linc-37 (ncRNA): (RNAi) WBPaper00049772
- aat-2 (Amino Acid Transporter): (RNAi) WBPaper00042390
- K01D12.1 (Methyltransferase FkbM domain-containing protein): (RNAi) WBPaper00044316
- R08E5.1 (Methyltransferase domain-containing protein): (RNAi) WBPaper00063962
- catp-5 (Cation-transporting ATPase;Cation-transporting ATPase catp-5): (allele) WBPaper00035239
- ucr-1 (Cytochrome b-c1 complex subunit 1, mitochondrial;Peptidase M16 C-terminal domain-containing protein): (RNAi) WBPaper00031194
- nuo-1 (NADH dehydrogenase): (RNAi) WBPaper00031194
- T09F5.10 (DUF1248 domain-containing protein): (RNAi) WBPaper00044316
- linc-14 (ncRNA): (RNAi) WBPaper00049772
- 21ur-8211 (ncRNA): (allele) WBPaper00067042
- cox-5B (COX5B-domain-containing protein): (RNAi) WBPaper00031194
- smf-1 (NRAMP-like transporter smf-1): (allele) WBPaper00035259; (RNAi) WBPaper00035259
- nuo-2 (NADH dehydrogenase): (RNAi) WBPaper00037066
- Y57G11C.1147 (Protein BRICK1): (RNAi) WBPaper00031194
- flr-4 (Serine/threonine-protein kinase flr-4): (allele) WBPaper00025117; (allele) WB:WBVar00242520; (allele) WB:WBVar00274929
- nduf-7 (putative NADH dehydrogenase): (allele) WBPaper00046863
- rsks-1 (Ribosomal protein S6 kinase beta): (allele) WBPaper00067042
- sdhd-1 (Putative succinate dehydrogenase): (RNAi) WBPaper00031194
- pyr-1 (Glutamine-dependent carbamoyl-phosphate synthase): (allele) WBPaper00067042
- metr-1 (putative methionine synthase): (allele) WBPaper00044854
- prps-1 (ribose-phosphate diphosphokinase): (allele) WBPaper00067042
- tald-1 (Transaldolase): (allele) WBPaper00067042
- egl-30 (Guanine nucleotide-binding protein subunit alpha): (allele) WBPaper00030770
- sftd-3 (Vesicle transport protein): (RNAi) WBPaper00031194
- nuo-3 (NADH dehydrogenase): (RNAi) WBPaper00031194
- pho-1 (Intestinal acid phosphatase): (allele) WBPaper00067042
- fbxa-136 (DUF38 domain-containing protein): (RNAi) WBPaper00044316
- cox-6C (Mitochondrial cytochrome c oxidase subunit VIc/VIIs domain-containing protein): (RNAi) WBPaper00031194
- 21ur-13964 (ncRNA): (allele) WBPaper00067042
- clec-163 (C-type LECtin): (RNAi) WBPaper00044316
- gpa-7 (Guanine nucleotide-binding protein alpha-7 subunit): (allele) WBPaper00030770
- zip-2 (Transcription factor zip-2): (RNAi) WBPaper00049772
- 21ur-4 (ncRNA): (allele) WBPaper00067042
- F26E4.14 (ncRNA): (RNAi) WBPaper00031194
- pept-1 (Peptide transporter family 1): (allele) WBPaper00067042
- elpc-3 (Elongator complex protein 3): (allele) WBPaper00035920
- cox-4 (Cytochrome c oxidase subunit 4): (RNAi) WBPaper00031194
- pals-38 (Protein containing ALS2cr12 (ALS2CR12) signature): (RNAi) WBPaper00044316
- aat-3 (Large neutral amino acids transporter small subunit 1): (RNAi) WBPaper00042390
- smf-2 (NRAMP-like transporter smf-2): (allele) WBPaper00035259; (RNAi) WBPaper00035259
- F14F9.4 (IBR domain-containing protein): (RNAi) WBPaper00044316
- T02H6.11 (Cytochrome b-c1 complex subunit 7): (RNAi) WBPaper00031194
- gspd-1 (Glucose-6-phosphate 1-dehydrogenase): (allele) WBPaper00067042
- 21ur-8049 (ncRNA): (allele) WBPaper00067042
- rips-1 (Methyltransferase domain-containing protein): (allele) WBPaper00063962; (allele) WBPaper00064568; (RNAi) WBPaper00063962; 1 more
- ckb-2 (Choline kinase B2): (RNAi) WBPaper00044316
- umps-1 (Orotidine 5'-phosphate decarboxylase): (allele) WBPaper00067042
- wht-3 (ABC transporter ATP-binding protein/permease wht-3;ABC transporter domain-containing protein): (RNAi) WBPaper00044316
- aat-1 (Large neutral amino acids transporter small subunit 1): (RNAi) WBPaper00042390
- 21ur-2894 (ncRNA): (allele) WBPaper00067042

Identifier: WBPhenotype:0001502
Parent terms: is a chemical response variant
Child terms with annotated genes: aldicarb resistant (249); serotonin resistant (72); alpha amanitin resistant (2); caffeine resistant (24); imipramine resistant (67); levamisole resistant (71); paraquat resistant (102); colchicine resistant (5); resistant to copper (8); DMPP resistant (13); nicotine resistant (21); muscimol resistant (2); lannate resistant (3); phentolamine resistant (23); ouabain resistant (2); methiothepin resistant (12); cyproheptadine resistant (9); mianserin resistant (13); ethanol resistant (18); ethosuximide resistant (2); halothane resistant (4); isoflurane resistant (4); Fluorouracil resistant (6); cadmium resistant (11); zinc toxicity resistant (2); phorbol ester resistant (1); fluoride resistant (3); manganese toxicity resistant (5); abamectin resistant (1); ivermectin resistant (34); dopamine resistant (8); nickel toxicity resistant (2); resistant to bioactive compound (14); tunicamycin resistant (5)
